# P35226 (part 9 of 11)

Organism: Homo sapiens
Source: GTRD 20.06
Method: at least one ChIP-seq meta-cluster of the factor in the promoter, -1000 to +100 bp from the transcription start site

Bound genes, continued:
MOXD1, LINC00564, ENSG00000267477, MDGA1, REELD1, GINS3, TGDS, RCBTB1, AL360182.2, TRIM44, ENSG00000283679, ENSG00000260905, ENSG00000228903, CDH4-AS1, LRRIQ1, MIR5087, MYCNUT, KPRP, FGF11, ENSG00000233836, NMNAT2, NELL1, MIR2113HG, IGHVII-78-1, DBN1,
MMP15, CCDC33, SVOPL, MTMR2, H2AC7, HMGN1P8, KLF1, AC006960.2, TYW1, AC073896.4, RNPEP, BRD7P1, ENSG00000258114, CCR10, AC024075.1, CORO1B, ENSG00000224159, MFNG, TMEM255B, LINC02236, STAT4, RN7SL760P, ZKSCAN2, HHIP, AL645608.7,
ENSG00000231837, VAV1, BANCR, PDK3, ENSG00000269549, RPS5P8, ENSG00000258656, MRPL37, NTRK1, FBXW2, CLYBL, HLCS-AS1, RNU6-509P, ODAD1, GAB2, AL034548.1, AL583810.1, S100A3, ENSG00000257199, ESS2, DLX2, CLCN1, ZNF260, AC087379.2, RNU6-539P,
AC008878.3, SFXN5, AC105935.1, ENSG00000226810, RN7SL535P, BIK, AC005013.1, AL138899.1, CCDC127, AMZ1, GSR, RPL7AP4, MTMR7, TAC4, ENSG00000257195, RILPL2, CERS2, ENSG00000235701, RN7SL38P, RNU6ATAC17P, RNF217-AS1, TLL1, OR7E97P, ZNF212, LINC02444,
ENSG00000228750, RNY3P16, IL5, CFTR-AS2, ENSG00000281501, CRIP2, ENSG00000263846, PTTG1IP, SNORD1C, ME2, RN7SL862P, ANTXR2, ZFAND2AP2, ENSG00000279144, PRRX2, ENSG00000230202, AC010307.3, CIMIP2C, ENSG00000267653, AL136982.2, ELOVL1, AKAP8, INHBE, TPRKB, CT62,
DISP2, GP2, DNAJC27, TCEA2, SCAP, MYOM1, ENSG00000197214, TRBV23-1, FURIN, DFFB, RFKP2, ZNF603P, AL162390.1, ENSG00000204183, RNGTTP1, ENSG00000237934, HMCN2, LINC02642, OR6V1, TMEM161A, ENSG00000272933, EMILIN2, SNRPF-DT, ANO7, SCGB2A1,
KRT18P39, RPL21P18, LINC00868, ENSG00000250576, ENSG00000249271, AL683807.2, HLA-J, RPS2P23, MTRF1, LRP2, ENSG00000236713, ZNF556, ENSG00000253225, ATP8B2, RN7SL546P, LINC01133, DDX5, SMIM26, MANEAL, TRUB1, ENSG00000232144, CFAP90, BCL6, ENSG00000262870, ENSG00000234367,
TFAP2A, RNU4-1, MAGOH-DT, SNAP91, BCAT2, ENSG00000274397, ITSN2, MIR4434, AL158163.2, ENSG00000279744, AC008572.1, TOMM20L, THNSL2, ADAM15, SYT1, FGF14, SPNS3, MRPS15, PRDM1, NXT2, ENSG00000223897, BCKDHB, SLC44A3, AL139099.2, CEP43,
SPAG9, TIMM9, RBIS, GSTP1, CEP128, IL7R, ENSG00000230617, SLC16A13, MIR7515, LSAMP, ZNF213, COL25A1-DT, TBC1D3H, ENSG00000256925, LOC119746555, TPM3, PSMB1, FN3KRP, ENSG00000279447, FGFR1, METTL9, AL031432.3, ERG28, RLN3, NTM,
DGKB, HMGB3P16, ENSG00000229401, AL390294.1, ALG14, CYP2S1, ENSG00000261333, ENSG00000243024, SNORA62, COPE, DOP1A, ERMARD, GTF2IRD1P1, ELF2, ENSG00000218586, TIA1, SIX3-AS1, XTBD1P3, MYO1E, ENSG00000283084, AL133255.1, ENSG00000257897, WRN, CLUHP3, ENSG00000279840,
PHYHIPL, B4GAT1, NFIC, RBM20, ASAH1, RNU4-80P, ENSG00000201628, TAF1C, SEMA4B, ENSG00000274879, MTMR10, AL049795.2, SETD6, MIR337, YBX2, MLLT1, RPS23, ENSG00000228755, AC099677.4, ENDOV, GNPDA2, LARP1, ENSG00000261549, DHH-AS1, F7,
MAP1S, C7orf57, GGNBP2, PHC3, ENSG00000258752, ENSG00000280744, LOC100422300, CCDC102A, PSG1, SLC27A1, ENSG00000260932, ENSG00000235663, TRBV7-5, ENSG00000251495, ZNF831, AC063976.1, TSPAN15, AC126773.6, CXCL16, AC073046.1, ENSG00000280329, NOVA2, ULK4, AL356752.1, FBXL18,
ENSG00000267480, MIR625, RFC2, LINC01404, IFNLR1, ENSG00000272762, AGO3, RN7SL737P, AC115622.1, CNIH1, DMWD, ENSG00000276873, NOC4L, ENSG00000277460, AC026367.2, LOC124904154, ENSG00000280392, RNU6-549P, CDC42SE1, OSTC, ENSG00000259205, CNGA3, IGHV3-36, ENSG00000272967, ETFRF1,
ENSG00000235060, H4C16, TUBB, PDCD11, MED15, DIAPH3, AC010183.1, ENSG00000280046, AC242988.1, PEBP4-AS1, PTPA, AL020997.2, ENSG00000267340, AL035420.2, ADAMTS4, RNU7-103P, ENSG00000228196, THAP12P10, ZNF568, DOCK1, PSMD3, UPK2, PLEKHM3, MAL2, RPS18P3,
S100A7A, ABCA3, IFI27L1, DZANK1, RABGAP1L, JUP, AL365258.1, CCDC183, AC087612.1, KCNIP3, ENSG00000214999, RN7SL680P, LINC01497, C14orf39, MLH1, AC025580.3, KCTD2, ARHGAP21, PACC1, ST6GALNAC3, XAF1, ENSG00000279771, ENSG00000225478, RNU6-913P, MPHOSPH10,
ENSG00000253266, ENSG00000230294, LINC01569, USP10, RNU6-396P, LINC03146, ENSG00000236355, MROH3P, PDC-AS1, AP001615.1, AHDC1, AC022007.1, MMP12, RPL32P24, MCAT, ENSG00000228998, RHOT1, ENSG00000223768, ENSG00000266929, RPS3AP16, PRKG1-AS1, EXOSC8, PAEPP1, ENSG00000258790, ZNF615,
CCDC14, STYX, ENSG00000238287, ANKRD49, ATP8B1, FAM131B, PSD3, ZDHHC22, PPEF1, ATP5F1BP1, ENSG00000279635, ENSG00000254134, ENSG00000267184, RP9, SLIT1-AS1, HPGD, ENSG00000269755, CYB5D2, NAV3, DNAAF19, ENSG00000260812, EPB42, ENSG00000266904, DBI, CA2,
BMAL1, UTP18, AC026495.1, RNU6-199P, ENSG00000226853, PDGFC, NETO2, SIRAL2, FLRT1, LOC124901186, ENSG00000275906, ENSG00000218803, ABCG4, CDK19, ENSG00000223612, OR2AQ1P, TTC16, FKBP11, MRPL17, ENSG00000206702, ENSG00000262791, TADA1, ABCA6, CYP26A1, ENSG00000232027,
HDDC2, ARK2C, ENSG00000236380, TEKT4, NFE2L1, CDH18-AS1, ENSG00000232605, ENSG00000222974, GPCPD1, ENSG00000256943, AC136628.4, ENSG00000270200, CASC2, CATSPERZ, C11orf52, PYGO1, AL031773.1, ZNF592, AL121987.1, DDX23, GRAMD1B, DMKN, AC106874.1, ENSG00000229598, WDR3,
CATSPERE, CRTC1, AC144836.1, MRPL10, AL118558.3, ENSG00000279190, SCOC, AC123912.1, UQCR11, HDAC4-AS1, LOC100421202, RPL27P6, PDZD8, FDXACB1, GPR139, TNFRSF18, FAM50A, NCOA7, GALNT2, SNORD116-14, AC084018.1, AC034238.2, CCDC88A, COCH, VN1R87P,
CACNG8, RNF212, TEX35, PSMG2, ABCB9, MRPL39, VAMP2, ENTREP3, AP000487.2, CCAR2, MT-TP, ENSG00000230682, LOC100419775, HOXA10-AS, ENSG00000259589, GTF3C3, EPB41L5, TNFRSF12A, ENSG00000268473, PPP1R13B, BAHCC1, FKBP5, SLC44A4, PEX26, ENSG00000270604,
MIR107, IZUMO1R, ZNF652-AS1, HOXA-AS3, AC089999.1, MIR4645, ENSG00000254860, THAP8, DDERMMAL, ENSG00000215198, FBXO22, HSPA4L, RPL21P37, SLC4A1AP, ENSG00000206168, P4HA3, ARHGAP39, C5orf24, BRCA1, DIXDC1, ENSG00000218902, FDX1, EFCAB5, COX6A1P6, ENSG00000240036,
EEA1, ADAM33, ENSG00000244649, AC021755.3, TXNL1, BIRC2, SNHG10, ENSG00000248050, CENPCP1, RN7SL351P, ENSG00000229161, NDUFA12, SOX30, LZTS2, CSMD3, AC118344.1, SLC30A3, PCK2, RAP2B, AP4S1, MINDY4B, TRIM64C, GRM5, DAG1, RNF185,
MEF2C-AS1, AC023825.2, GALC, ZNF233, AP004609.3, LOC100533667, RN7SKP261, ENSG00000197376, KLF11, ENSG00000279880, MIR3617, ZNF567, TMEM231, AC010327.5, ENSG00000229612, ENSG00000276784, ZNF781, E2F8, ENSG00000251107, GPX6, SORL1, SLC45A4, SH3PXD2A-AS1, SLC16A10, AL031722.1,
ENSG00000260112, ZNF267, TEX261, ZNF566, CWC27, MISP, TMEM69, ENSG00000253981, CCM2L, HACL1, ENSG00000261054, ALKBH5, CD1E, RNU1-19P, ENSG00000253269, LOC112268411, CLDN15, ENSG00000236773, ENSG00000224458, MCM3AP-AS1, AC022916.4, NBPF9, GUCY2D, ENSG00000223896, AC012615.1,
ENSG00000253348, ZNF674-AS1, ENSG00000224155, NAA80, PI4KB, H3P17, KTN1-AS1, STX10, MIR601, TXNIP, ENSG00000225762, WASHC2C, COLCA1, PCDH19, SCUBE3, GALNT6, AZGP1, TBX15, CBX1, AC008080.2, MAK, NFAT5, WDR37, AL033384.2, BHLHA9,
H2AC16, IRX4, TRIM62, SCX, ENSG00000259372, MIR5689HG, ENSG00000270977, HADH, ENSG00000226900, ZFP90, AL160408.3, AL731533.1, TNNC1, LPXN, ENSG00000205424, LEUTX, SHROOM1, ENSG00000258623, ENSG00000233820, MTCO1P28, NPR3, MYL9, RN7SL827P, GCDH, SLC35B1,
ENSG00000243044, EMC4, AL359878.1, TMEM97, KIAA1614-AS1, MIR4526, LHX2-AS1, PXMP2, ZNF436-AS1, ENSG00000244493, GMIP, ENSG00000227685, SPPL2B, USP24, LOC100421692, SNAP47, BTBD2, OR7E35P, DNALI1, RNU7-102P, ENSG00000228330, LITAF, RN7SL744P, STIM2, ENSG00000214288,
CNNM2, NFE2, DELE1, LINC02873, LOC124900452, PPP1CA, RPS6KA4, LONRF3, AL645939.4, SYP, CCR4, WWP1, MICAL1, AC023813.4, ENSG00000280281, AL121917.2, TJAP1, PGK1, SCG2, ACD, AL136361.1, TMEM163, LINC02737, C22orf31, LOC105369147,
ENTPD2, STX5-DT, NT5DC2, PMS1, GMEB1, SCNN1A, OLFM3, ENSG00000259560, TEX14, TRIM47, SP8, DOK4, PTPN18, ENSG00000213711, DPY19L2, TALDO1, VPS4B, ENSG00000279500, ENSG00000260345, SNX19, ADAM28, WDR81, ENSG00000283515, RN7SL472P, ENSG00000230501,
GTF3AP2, FIG4, CBLN1, ENSG00000146147, MAP3K14, GFI1B, MMS19, TDP1, H3C8, ENSG00000267768, GNB4, RNA5SP19, ENSG00000273658, BTG3-AS1, SYCP1, RNU4-67P, CLIC6, SYNPO2L-AS1, ENSG00000242444, HCCAT5, GAR1-DT, KCNQ3, APEX2, AC090617.3, RNA5SP528,
NEK2, ARHGEF17, RNA5SP362, BDKRB1, PNMA6E, LINC02577, AC108025.1, ACBD4, EPHA2, SP3, FSIP1, FJX1, TRIM4, ENSG00000229288, GRK4, MKX, NUP153, SLC25A53, MARCHF10, MIR548O, RSF1, ENSG00000280168, ZNF606-AS1, H4C2, RNA5SP181,
ANKK1, SCN1B, TRMT13, BCL7B, TLX3, TGM4, ENSG00000236386, MIR6762, AC007993.2, CERS5, AL359555.1, SACM1L, ENSG00000122043, FANCM, UST, SAMD4B, FLJ30679, ENSG00000271118, ENSG00000234964, ENSG00000256134, ALX4, ACOT9, AC016588.1, ESR1, ENSG00000229486,
AC018946.1, OSBPL1A, LINC00870, CAMK2N1, ZEB2-AS1, ACAD10, ENSG00000224758, ENSG00000258404, LPAR1, WHRN, TTF1, GOLGA7, MNX1, NCAM1-AS2, AC007679.1, PDE3A, PRKD1, SAMSN1, UROS, PARGP1, SLC2A8, ENSG00000229820, CFAP299, AC008063.2, LETM1,
CCL3-AS1, RPL18AP3, ENSG00000258504, STMN3, AL031768.1, LINC02420, ENSG00000258653, SMIM36, ZMYND19, TCP11, LOC105371240, WIPI1, AL117339.4, ENSG00000273049, STK35, ENSG00000218502, ZNF236, FAM157A, ENSG00000223511, GABPB2, VPS13A, ENSG00000266865, GABRE, PUM1, GADL1,
LOC107985579, CALHM6, WWOX, ENSG00000259389, GPM6A, KIR3DL2, ENSG00000240006, SPON2, ST8SIA5, AP003128.1, ADAMTS16, ENSG00000232457, ZNF593OS, PRSS56, RPS19, CDO1, OVOL1, ENSG00000279590, POLRMT, KRT8P28, CCT8P1, RPS16P8, PGM1, LOC100419503, GDPD4,
ENSG00000280440, ATM, MED31, LOC124904631, HAPLN4, SPATS1, SARS2, RNU6-293P, TRABD, LOC101929609, PML, C4orf33, DHCR7, SSTR5, HEATR1, ENSG00000213785, ZNF462, CDC25C, MIR572, CHCT1, RSPH3, RAB11B-AS1, BBS5, ENSG00000249986, COL1A2,
ATP5F1D, AKAP9, ENSG00000259357, RN7SL125P, HNRNPLL, BHLHE40-AS1, BRDT, AL109954.1, SSX13P, ENSG00000255780, RAB35-AS1, EXOC3, ENSG00000256514, RSPO2, NUFIP1, RNU6-430P, LINC02774, MARCHF8, AC015878.2, CSK, LOC389602, RN7SKP129, CHRDL1, SCAND1, ENSG00000279672,
ASB16-AS1, PTPRN, AOAH, RBP2, ENSG00000250938, PSMD12P1, FBXL22, ZNF33B, SNORD63B, SNORA81, U2AF1L4, PLEKHA6, FAM86C2P, AP005273.1, ZNF549, ZBBX, RNU6-1267P, TRIM9, KDM1A, ZNF560, MIIP, PPM1M, NCOA6, LINC02777, LOC100421122,
HPS3, ENSG00000261348, CIB1, ENSG00000281873, TRIM39, CAMSAP1, AC022733.2, DNAJC13, ADD1, ENSG00000233672, SUN3, AC021506.1, HS1BP3-IT1, AL121901.1, EXTL1, RPS27P16, LOC105371899, ENSG00000226972, ENSG00000213110, PAQR8, EIF2AP3, PMS2CL, POLE4, NSUN4, SNORD109A,
ENSG00000223628, PI3, MARK3P1, ENSG00000226523, ENSG00000243349, CRYBB2, ENSG00000199420, ENSG00000261487, SCARA5, H3P43, NOS1, ENSG00000221879, KRTAP10-4, SYNRG, ENSG00000243225, MCCC2, ENSG00000215447, ENSG00000231417, ENSG00000270299, SLC25A27, C1orf220, EDEM3, CD164, ARL15, LRCH3,
ZNF337-AS1, ENSG00000272436, RN7SL45P, MVP, AC006946.3, TTLL5, LETR1, AL358779.1, FAM86C1P, ENSG00000260874, AACS, NAALADL1, AC008280.3, SIT1, ENSG00000234426, PPP1R17, RN7SL726P, SMC6, MEF2A, TMA7, IQCH, LINC01750, CRMP1, CFAP43, AL117379.1,
ENSG00000273736, ENSG00000222174, ATOH7, CALM2, MATN4, CCDC3, GON4L, YTHDC2, ENSG00000227962, TCIRG1, AP001007.2, RNU6-765P, SNORD114-3, ALMS1P1, HSPA9, RNA5SP21, WNT1, KANSL3, RARS2, ADPRM, GOLGA7B-DT, ATP5PB, ENSG00000258077, ARHGEF25, IP6K1,
TMEM196, SLC9A5, NUDT8, AL138831.2, ENSG00000258285, ENSG00000234928, CACNG7, ENSG00000253885, SLC24A4, ENSG00000282742, ENSG00000226443, AL359317.1, AL035425.2, ATP6V0E1P1, RNU6-728P, ENSG00000248114, MT-ATP6, LOC283038, LOC107984098, SLC35F6, CYSTM1, TMCC3, ENSG00000258778, LOC124900224, CAMK1,
MLLT3, RN7SL19P, DTWD1, TUBB6, ENSG00000267426, FDX2, FARSA, ENSG00000233716, ENSG00000212743, PRC1-AS1, CYLD-AS2, AC013480.1, LINC01482, MIR6797, KIFAP3, CCDC187, GHR, ENSG00000258990, DIP2C-AS1, RNU6-1174P, WDR86-AS1, SMNDC1, NBAS, SNORD43, RYR1,
RNU6-763P, ENSG00000237274, AP002358.1, ADA2, GAPDHP51, COG4, IQCK, HTR2A, ENSG00000267336, ANKRD22, TPTEP1, CHMP3, PAG1, RXYLT1, ZNF593, SPAST, FCRL3, VPS41, STK11IP, LINC01444, TRG-AS1, COP1, ENSG00000226074, LOC124900410, ARL2BPP10,
MFN1, PAIP1, KGD4, ENSG00000279269, ABCD4, ITGAL, FHL3, LGALS13, NIFK, ENSG00000213104, ENSG00000258732, ENSG00000254842, ANKRD35, HCRTR1, ENSG00000279684, C6orf132, FZR1, MIR4706, CLCF1, PRDM16, LOC124906209, TMCC2, AC004584.3, ENSG00000240513, CXCL11,
SOCS7, SUDS3, SNORA68, DOK6, CPSF6P1, CBX7, ENSG00000283162, RPS12P10, TOP3A, MTMR9LP, ENSG00000184523, EPN2, ZNF569, MEN1, ZNF497, NBPF14, AKAP12, AC073314.1, ENSG00000213731, AC016027.2, AL512306.3, SEC14L1, ENSG00000176222, DBNL, ENSG00000235371,
CTSV, WDFY1, ENSG00000255513, TOMM6, ACTG2, TBC1D10C, LINC03041, ENSG00000280040, ZFAND3-DT, ENSG00000278144, ARFGAP3, ENSG00000254065, SNORD99, FAM110C, PLAG1, AC090970.2, RPS12P25, LINC02018, CFAP300, ENSG00000249669, RN7SL683P, CDK17, ENSG00000258290, ENSG00000280033, PLCL2,
MTM1, ENSG00000240063, PLEKHG4B, DPY19L4, CENPU, ENSG00000254286, TMEM72-AS1, TYW5, LINC02274, NQO2-AS1, TMEM237, ADD2, AC128687.2, AC005696.1, ENSG00000280300, CTDSP2, ENSG00000250299, KIF7, PMF1, COX6A1P4, ZNF331, KAZALD1-DT, MTHFD1L, NME4, KNCN,
RPL6P31, LINC01018, PGBD4, ENSG00000261268, ETFBKMT, TRAPPC2, ENSG00000225992, TRBV8-1, LOC124901635, ENSG00000233183, FBXL4, COQ4, UBE2G2, TRIB3, INIP, LINC00605, ENSG00000280537, MASP1, LOC105374647, ENSG00000271880, DDRGK1, STARD4-AS1, DCUN1D3, ADCK5, ENSG00000231445,
TRAF1, CCNC, USP18, SMAP1, ZBTB4, AC025575.2, NCSTN, ENSG00000228081, ENSG00000255236, LPCAT2, TMEM220, ENSG00000235361, MUSK, RASD1, ENSG00000251234, AL359915.1, NRP2, AC066613.1, NDRG4, TMEM45A, SKI, AL158055.1, MIPOL1, ENSG00000236580, ENSG00000231741,
ENSG00000254310, ENSG00000248349, AC005256.1, EVC, LAP3, LOC124902596, DLEC1, ENSG00000270689, C8orf17, CAMSAP2, NFX1, AURKAIP1, TPP1, AC008738.7, PIPSL, ENSG00000279076, PPP1R9A, TREML1, ENSG00000255463, ENSG00000261369, AC092436.3, OR6S1, TEX55, ENSG00000258465, MAML2,
MICA, LINC02010, DNAJB4, ENSG00000277598, CTAGE13P, DNAJC25, LOC124900220, NME5, RAC2, LOC100128906, RAB38, RN7SKP89, CCDC77, RPL23AP5, MED24, ENSG00000280355, MCRIP1, UNC5A, TRABD2B, NPM3, AC100791.3, AL138831.1, CFAP44, AC010980.1, TAGLN2P2,
XPOTP1, PKHD1L1, CENPS, LAD1, ENSG00000266282, HARS2, IFT57, DCLRE1A, AC013652.2, NSUN6, AL513314.2, AP001893.1, AC012451.1, MRPS5, AQR, TRIM7, ENSG00000223725, ENSG00000237947, TRAPPC14, AKAIN1, RNU6-160P, AL445685.1, GREM2, LOC124903629, ENSG00000267583,
TDRG1, HSPB1, CARD14, DOT1L-AS1, KAT7, SP140L, CRLF1, ENSG00000259308, GH1, CSHL1, LOC124905258, TTBK2, ENSG00000257287, TNFSF12-TNFSF13, SMIM2-AS1, STON1-GTF2A1L, ENSG00000248930, WIPF2, MIR4435-2HG, ANKDD1B, RNU6-859P, NSMF, KCTD16, AL592071.1, LONRF1,
MUC6, ZDHHC20, CNOT10, SRBD1, RNU6-571P, RNF212-DT, AP006621.1, CP, ZSCAN21, RN7SKP33, KISS1R, HERC3, TJP2, HNRNPUL2-BSCL2, POTEH, CD28, ENSG00000261130, LRRC34, ERAP2, CX3CL1, GPA33, RPTOR, HMGN1P5, ENSG00000271443, SMIM14-DT,
ANKRD11-DT, LOC101927608, MYRIP, TAF1A-AS1, CIB2, CENATAC, PPP6C, SOCS2, IRF3, CSNK1A1L, VPS8, AL357054.3, LINC02954, TNKS, AC091544.5, EVC2, ENO3, PAOX, ENSG00000234664, GPN3, AL357314.1, MIR3943, MIR205HG, ENSG00000232874, LINC00442,
PGAP6, PLA2G12B, RN7SL840P, HNRNPU, ENSG00000278200, TRBV7-1, ENSG00000258411, CPNE1, CAPRIN1, PLSCR3, PPP1R42, MT1G, NANP, ZYX, PDZRN3, GK5, MRPL50, TOMM20, LRRC8C-DT, RPS2P50, LINC02579, ENSG00000225165, EGFL7, XIAP, ENSG00000251604,
TAF9B, ZSWIM6, RBM5, ENSG00000266501, NSMCE1, EEF1B2P2, ENSG00000258033, ENSG00000278334, RPS4X, ALDH7A1, EPS8L2, PHC1, ARAP1, TOP6BL, AL512598.1, FLVCR1, BMS1P4, OSER1-DT, ENSG00000226200, AL136131.3, ENSG00000274823, SMAD5, RN7SL398P, ADAMTS2, LY6K,
TTC6, ANKRD20A5P, COL4A4, FEN1, ENSG00000229081, GULP1, LARGE1, ENSG00000259987, GYS1, AL590068.2, H3P29, ENSG00000248554, ENSG00000199883, ITPK1, EAF1, ENSG00000267475, HNRNPMP1, ENSG00000259898, GFPT2, CFAP210, ISM2, SH3BP5, NANOS3, RPL18AP10, PTPRZ1,
AL132796.2, RNU6-693P, FGL2, CHN2, ENSG00000228291, BROX, ABCG8, AC009075.1, PTPRB, LINC02055, RNF166, LINC02623, RXFP3, RNFT1-DT, SENP3, TSPAN5, KAT5, ZNRF3, RNVU1-21, GBGT1, PARVA, AC007405.2, UBE2K, LOC124901604, AC087501.4,
TRAV18, CYB561, GSTA4, KCNIP1-OT1, LINC01140, WTAPP1, MIGA1, PLA2G5, ENSG00000281937, ZNF875, MAN1C1, NLRC3, RTF1, AC124312.3, DENR, GXYLT1P5, MIR3151, ENSG00000213025, AC008035.1, L2HGDH, PLEKHG5, FUT6, KRT8P36, RNU11, GIMAP1-GIMAP5,
DCST1-AS1, TMEM45B, TNFRSF10B-AS1, RNU5E-1, LOC100505774, PALS2, RSPH9, DSCR4, OR2T4, ENSG00000263551, RPUSD1, LOC124903094, TDRP, AP001021.3, FBXO27, PCNX3, ADARB2, GTF3C1, AC015909.3, PCBD1, IGSF1, LONP1, ENSG00000277413, RPAP2, LCT-AS1,
ENSG00000282870, KRCC1, ENSG00000277973, AKAP1, TBCA, EPHA3, ITFG2, PHF14, IFI16, ENSG00000264216, BAZ2A, CRK, TRAV1-2, ENSG00000273299, CTAGE14P, PPP1R3B, FGF14-IT1, AC244517.7, CTTNBP2NL, UQCRFS1-DT, LLPH, RN7SL543P, ENSG00000169075, CFAP221, MELK,
MIR449B, ENSG00000283518, ENSG00000240667, TEX46, TCF3, ZFP62, ANKLE2, NAA38, LOC105373974, SLC7A8, ATP1A1-AS1, PPP4R1, COPS6, PDILT, ENSG00000250678, USP46-DT, MTUS2, DAB2IP, ENSG00000256276, FABP5, CKAP2L, CDIN1, ENSG00000241810, AC005779.2, WNT7A,
SNORA57, MIR600HG, RN7SL211P, TMEM248P1, AL157813.1, NRF1, SHPRH, ARPP21, BTNL12P, ALDH7A1P1, ADAMTS16-AS1, AL121672.1, SAP30BP-AS1, MISP3, CYBC1, LINC02105, AC104389.5, AP000915.2, ZNF597, BX927359.1, MIR4668, AC107294.3, LMTK3, YIPF2, LRRC37A6P,
TAS2R41, BNIP3P44, SNORA73, ENSG00000120341, UBE2D4, PARAIL, SGPP2, RLIG1, ERBB3, AC013565.3, ENSG00000260285, MIR1273C, FOXN1, NR0B2, CTSC, ENSG00000217094, AC063926.1, ATP1A1, RN7SKP187, CD226, ENSG00000230091, EFCAB7, LIFR, AC092364.1, XPOT,
MED29, ENSG00000186369, ANKRD44-AS1, IGHVIII-13-1, PRDM2, DDX18, AL136982.7, SRP19, ACY1, ENSG00000212769, CR382287.2, CFAP61, LINC01600, OPRD1, RNU6-285P, ENSG00000257288, SPATA3, PMP22, RPS6P23, LINC02069, RAB13, CDH3, ZKSCAN7, PRRT2, OSTM1-AS1,
EFCC1, COL18A1, RNU6-339P, GABPB1, ENSG00000201600, ENSG00000273961, SFSWAP, ENSG00000254447, AC134772.1, NCMAP, AC008652.1, LOC100507384, ANKRD33BP1, FGD6, ENSG00000240759, CHROMR, FRG2C, COL6A1, ENSG00000206145, NACA4P, RTRAF, LIG1, AL031123.2, ENSG00000237417, DDX59-AS1,
ENSG00000215184, SNX14, ENSG00000244255, NAA50, SIRT1, METTL2B, CRIP1P3, MCM3AP, SSPN-AS1, LSR, HDGFL2, RIN1, TTC4P1, LRRC52, Z83851.2, NOP9, SLC26A5-AS1, LOC105371279, SMPD2, SNORD116-29, CLEC3A, AFF3, ENSG00000267191, EFCAB10-AS1, ENSG00000252211,
ENSG00000279441, MYCL, ENSG00000278969, RAB24, FAR2P2, CARD9, SLC35E4, ENSG00000249240, LPP, ENSG00000231188, HAT1, ENSG00000229358, EDNRB, RPLP2, ENSG00000245059, CBLL1, RN7SL252P, ENSG00000213959, SLC25A39, GLRX3, AC104664.1, AL513523.4, SPINDOC, ZFAND2A, RNF7,
SYNJ2, RHOJ, REG3G, TOB2, ENSG00000227766, AL133299.1, ENSG00000253590, PIN4, ELMO1, ENSG00000237821, AC010451.3, TRIM6, ZHX1-C8orf76, FAM86B3P, GAPDHP55, SLC1A2-AS1, ENSG00000231707, AC091271.1, GOT2P3, PLD2, ENSG00000224187, ENSG00000283563, SF3B6, UPP1, C13orf46,
C1RL-AS1, RSPO3, TMEM130, ENSG00000222397, TP53I13, FRG2LP, TMBIM4, ENSG00000213999, ENSG00000234373, ENSG00000234692, APOBEC3D, TAFA2, AGAP2-AS1, MAS1L, ASIC2, AL365181.4, GAB1, DCDC1, NDUFAB1, CAMSAP3, KIFC2, HMX1, PLGRKT, ENSG00000237863, NADK2-AS1,
ENSG00000232805, AC008906.1, AAK1, RN7SKP171, SLC9A8, SRD5A3-AS1, PRPF38A, TMEM14A, C19orf38, ETV1, KMT5C, MIR4672, MIR3124, ENSG00000261759, AC016556.1, PUM3, SYT11, RNY1, IGHD3-10, OR2T34, ENSG00000253893, ENSG00000254262, DLG5, P2RY1, RDH10,
HMGCLL1, ENSG00000276685, ENSG00000226756, TCFL5, LOC105375070, SUSD6, LOC124900469, RPL5P13, ENSG00000182230, ENSG00000275386, DNAI7, AP003071.1, MYG1-AS1, AC022447.2, RN7SKP134, MTND4LP7, B4GALT5, MRPL46, DCUN1D5, ENSG00000185641, ZPBP, DDX55, LOC124906147, DYNC1I2, RNA5SP179,
AC005837.4, PLPP6, HRH3, HSPE1P26, FIS1, CCT6P1, LOC105371200, ENSG00000264148, LPA, DUT-AS1, ENSG00000214439, CLIP1, PLAAT1, MIP, IL1R1, AC012560.1, NPC1, AJ011931.1, SRGAP2B, E2F6, LINC02654, LOC107987142, ZNF56P, SOX8, RNA5-8SP5,
ENSG00000223605, PODXL2, CPSF2, ENSG00000256221, TENT5B, KPNA1, FLI1, TEX47, LOC101929269, AC002091.1, ENSG00000260549, TMEM11-DT, AC020656.2, SNORA63E, ENSG00000233974, PRKCE, ZNF761, RGMB, CCDC125, NTSR1, TUBB2BP1, PAX6, VEZF1, ADCK1, AP001619.1,
ARSG, ENSG00000229407, TMF1, FGF13, ENSG00000226641, ENSG00000176378, NELFE, ENSG00000261232, HEXA, ECE1, XNDC1N, GREB1L-AS1, ENSG00000258101, LINC01635, AL117190.2, HLA-DRB6, ADCY4, USP29, STAG1, ENSG00000250174, GUCY1A2, MIR502, ARHGAP11A, ACOT2, CHST14,
KCNE2, ENSG00000258934, AC000068.2, RPL12P12, HCG18, ING5, TRGVB, MRPL1, ZNF142, LOC105371762, AP001120.1, ZSWIM7, SNORD10, USP2-AS1, ENSG00000229782, RGPD3, BUD31, CRTAC1, CFAP47, AC106739.1, FXYD7, OTULINL, ENSG00000227154, GJC1, PREP,
NHLRC3, WDCP, RPS15A, ENSG00000269954, FCHSD2, PTGES3P4, ZNF511, ENSG00000229048, ENSG00000262262, WFDC3, LOC100507562, KRT16, ZBTB44-DT, MDP1, IL4I1, TAF1A, ENSG00000182257, CLBA1, LINC01376, ENSG00000233691, RANBP3-DT, AS3MT, LOC101929494, MIR3138, TTC1,
PLCB2, ZBTB32, ENSG00000238085, AC087500.2, CCN4, LINC02724, MXD1, AUH, ENSG00000201423, TNFRSF10A, MBL3P, EFCAB14-AS1, ENSG00000213204, ENSG00000240652, ENSG00000250325, SSU72P1, TRIP11, C16orf95, ENSG00000214904, FGFR3P6, MRPL42, RN7SKP207, ORMDL3, AKAP11, ENSG00000256825,
IPO4, SFR1, ENSG00000279388, ENSG00000198106, TSNAX-DISC1, CH25H, ENSG00000228709, PYY, AC026992.1, CD247, ZSCAN32, ENSG00000224001, GCK, GSG1L, SCNN1B, RCN2, ENSG00000229594, FRMD8, RPL9P3, FCRL1, AC006238.1, RSL24D1, ENSG00000259132, ENSG00000227417, MESTP3,
ENSG00000260992, ENSG00000246203, PIK3CD, CXCR4, LINC02720, MASCRNA, C10orf95-AS1, TSNAXIP1, COXFA4, ATF7-NPFF, ENSG00000228791, ENSG00000237352, ZFP91, PPP3CB-AS1, AC073842.2, YPEL2, ARHGAP12, VPS36, FLOT2, ENSG00000250306, PHAF1, ORMDL2, OR7E106P, RN7SL681P, LOC93429,
ZNF490, RHBDL2, ENSG00000244153, ENSG00000283619, MRPS24, ENSG00000258090, ENSG00000262879, ENSG00000250603, MIR17HG, GSK3B, RPL7AP25, AC092944.1, RAB9A, ENSG00000229593, MIR31HG, TMEM201, SIN3A, RNU5B-4P, ENSG00000260479, TSEN15, ZAR1, APOBEC3H, MAP1B, AL121761.1, GSTA3,
ENSG00000273341, CEP70, DPP8, CDC42EP5, GOLGA4-AS1, WDR17, POP1, AL359636.1, MORN1, EPS8L3, GJA8, INCA1, TRIM59, ENSG00000226324, MC5R, PTHLH, TLE1, ENSG00000228432, ZACN, RNA5SP205, MAPT-IT1, ENSG00000233124, ENSG00000258900, AGL, ADGRG1,
ENSG00000255001, SRSF8, GAA, RPL31P23, TLCD1, JPH4, PIWIL1, LOC401913, ENSG00000259363, DTL, MICAL2, PDE3B, RBM12B, LOC105370489, KRTAP19-8, AP001021.2, ECT2, GDPD5, ACTL8, ENSG00000250860, TIFAB, FFAR3, IGKV3-11, LIPT1, SOX11,
SALL1, ENSG00000270343, ETNK2, USP7, MAPK7, MIR6760, AC126175.2, TFAP2E-AS1, ZNF227, RN7SKP293, FAABTP, STAT6, LAX1, BRMS1, RNU6-519P, ENSG00000268361, OCIAD1, OR7E159P, SERPINE1, AC010336.1, PER3, AC009054.1, CRACR2A, ENSG00000255900, SAYSD1,
ENSG00000253228, ENSG00000257389, APIP, ZRANB2, MARVELD2, YIF1B, ENSG00000237379, RNLS, AOAH-IT1, ENSG00000263370, ENSG00000271428, FGFR4, GOT1, RN7SL685P, ENSG00000232736, ENSG00000219553, NOL11, TMC2, AC067817.2, STAC, HDAC10, AC246785.3, ENSG00000232908, TMEM51-AS1, ENSG00000236018,
TM4SF20, MCM9, ZNF607, AL360157.1, PRKCH-AS2, EHMT1, HERPUD2-AS1, NIN, AIRE, AMBP, LINC02753, RIC8B, UQCRBP3, ENSG00000257359, ENSG00000238018, ENSG00000279063, AC006974.2, TMEM269, ENSG00000169093, LINC00589, ENSG00000240108, RPL6P17, THAP12, APCS, UBXN6,
SLC35E3, ENSG00000205464, RTBDN, TMC8, AC006148.1, BATF2, ENSG00000224864, ENSG00000279995, AC018716.1, TAS2R62P, PGLS-DT, ENSG00000280987, MRTO4, CBY1, IGHVII-49-1, MS4A7, SETD5, COLGALT2, CDH8, MIR4699, AC021491.1, MAP7D3, TRMT10B, AC119396.1, AC092803.1,
ENSG00000280082, AC073655.2, TRCR1, IL6ST-DT, ITGAEP1, RNA5SP363, RFESD, ICAM2, UXS1, LOC102724479, TPST1, PDHX, AP005264.3, GTF2F1, ENSG00000228366, MYLK3, RPRD1B, ZNF277, ENSG00000237141, NPIPB15, ENSG00000232963, ENSG00000239600, ENSG00000261242, HACD1, ENSG00000254670,
DCBLD2, WWOX-AS2, RPS12P6, JAG2, RPL23, PDSS2, SNX2, ENSG00000228247, CLEC5A, ENSG00000253913, ENSG00000213262, SUN5, AC093503.1, MIR193BHG, DDX3X, ENSG00000244541, USP3, ATP6V1E1, ENSG00000248235, MACC1-OT1, ENSG00000254150, NLRC5, RIGI, IGHV3-72, GNPTG,
TYROBP, SPR, LINC01467, KCNIP2-AS1, MIR587, LIN7C, OR5J7P, ENSG00000279090, PAX8-AS1, CEP290, ENSG00000183663, ENSG00000227036, ENSG00000254518, ZNF662, ENSG00000243491, LINC01205, CFAP410, AFF1, MSLN, AL512310.9, ENSG00000267299, ENSG00000215223, SNRPA1, ACTA2-AS1, KIF12,
RPL34P28, RPS16, TBKBP1, EPHX1, ENSG00000266978, AGXT2, KIR2DS4, MIR140, ENSG00000235494, VEPH1, SLC6A16, ENSG00000228327, ASIC3, AL359764.1, ENSG00000259984, VIM, FGF1, RN7SL107P, RNASE1, LAMTOR4, MIR4701, DUSP15, GJB1, SLC60A1, CATSPER1,
HIF3A, TMEM14C, TP53TG1, RN7SKP22, AL844908.2, SNORD55, ENSG00000229241, AC055716.3, LDHBP1, ENSG00000253884, UGCG, ATP9A, MDK, DGCR6L, LINC01310, STN1, DNAJC22, CYP19A1, TRIM28, LOC107984918, PRPF39, ZBED5, C10orf53, MIR4671, THAP5,
RAPGEFL1, ENSG00000268663, TLR4, CORO1A, TEX19, MLF2, LOC101929998, ENSG00000283396, NEDD8, LINC02985, AC144831.1, ENSG00000237514, AC103702.1, ATAT1, ENSG00000283602, HLA-DMB, LOC101928093, ATAD1, ENSG00000223455, ENSG00000259086, CD151, PNRC1-DT, FGF12-AS1, SLC68A1, MRPL52,
AC007283.1, AC079352.1, ENSG00000258856, ENSG00000250391, TLX2, ENSG00000258446, ENSG00000239253, DHX58, CYB561D2, PSMC4, GHSR, FCGRT, UPF3A, ARPC5L, ENSG00000279835, KRT2, TCF7, SNORD89, LOC102724446, ENSG00000216687, AC009961.1, AC007922.2, CARTPT, BTBD7, NBPF12,
DUSP16, MAPK8IP2, LNX1-AS1, EXOC6, WBP2, GAK, CIZ1, ENSG00000228262, LOC105369329, TSSK3, GPR161, ENSG00000275395, NSMCE2, CWF19L2, KRT6A, TRHR, RNU6-455P, MT-TL1, HEG1, MPV17L, EXPH5, C8orf34-AS1, CFAP251, ENSG00000245904, ENSG00000264138,
PTCD2, ENSG00000201510, SERBP1, BLVRB, TMEM117, INTS6P1, ENSG00000231565, SNORD84, ENSG00000280369, LMX1A, OR55B1P, SWT1, ENSG00000232947, C3orf80, STMN1, ENSG00000259564, SF3B3, AC105137.2, CYP4F12, PPT1, CD163, TSSK6, ENSG00000232696, LINC01504, LOC101928516,
ENSG00000257668, H2AC10P, AC099524.1, AC117394.2, ENSG00000269711, MYCBP, LCA5, STK31, C2CD4A, LOC105370787, DNAJB1, SIGLEC7, NPIPB14P, RABGEF1, ENSG00000213184, PTGDR, MMP8, AHCYP4, ENSG00000279257, RASL10A, BDP1, AP1S2, SNRPA, PIEZO2, MRPL13
